# positive regulation of cation channel activity

Organism: Homo sapiens
Source: miEAA, miRPathDB GO Biological process mature

microRNAs (1):
hsa-miR-3659
